nhr-237 (NR LBD domain-containing protein)
Caenorhabditis elegans, TransmiR v3, ChIP-seq

Level 1: binding at a predicted promoter (6):
cel-mir-2221, cel-mir-239a, cel-mir-249, cel-mir-354, cel-mir-356a, cel-mir-5549
